Organism: Homo sapiens
Source: DSigDB
Evidence: approved drug, ChEMBL activity

Targets (5):
- PTPN7 (protein tyrosine phosphatase non-receptor type 7): IC50 920.0 nM
- EHMT2 (euchromatic histone lysine methyltransferase 2): Potency 22387.2 nM
- POLB (DNA polymerase beta): Potency 17782.8 nM
- BAZ2B (bromodomain adjacent to zinc finger domain 2B): Potency 50118.7 nM
- TDP1 (tyrosyl-DNA phosphodiesterase 1): Potency 35481.3 nM; Potency 28183.8 nM

Compound: CEPHALOTHIN SODIUM
